# PCDH9-AS3

Organism: Homo sapiens
Source: Enrichr library lncHUB lncRNA Co-Expression
Set type: genes whose expression correlates most with the named gene across public RNA-seq samples
Resource: https://amp.pharm.mssm.edu/lnchub/

Genes (100):
- ZNF493 (zinc finger protein 493)
- ZNF124 (zinc finger protein 124)
- GALNTL5 (polypeptide N-acetylgalactosaminyltransferase like 5)
- YAF2 (YY1 associated factor 2)
- ANKAR (ankyrin and armadillo repeat containing)
- ZNF518A (zinc finger protein 518A)
- SMIM8 (small integral membrane protein 8)
- DOCK4 (dedicator of cytokinesis 4)
- ZNF506 (zinc finger protein 506)
- TRIM13 (tripartite motif containing 13)
- ZBTB20 (zinc finger and BTB domain containing 20)
- TYW5 (tRNA-yW synthesizing protein 5)
- MKLN1 (muskelin 1)
- RALGAPA1 (Ral GTPase activating protein catalytic subunit alpha 1)
- ZNF546 (zinc finger protein 546)
- ANKRD36 (ankyrin repeat domain 36)
- ZNF451 (zinc finger protein 451)
- MAK (male germ cell associated kinase)
- ARL5C (ARF like GTPase 5C)
- TAS2R19 (taste 2 receptor member 19)
- ZC3H12B (zinc finger CCCH-type containing 12B)
- GPR82 (G protein-coupled receptor 82)
- ZNF790 (zinc finger protein 790)
- MYO6 (myosin VI)
- TAS2R30 (taste 2 receptor member 30)
- ANKRD36C (ankyrin repeat domain 36C)
- OR13H1 (olfactory receptor family 13 subfamily H member 1)
- TAS2R4 (taste 2 receptor member 4)
- POU3F2 (POU class 3 homeobox 2)
- SLITRK5 (SLIT and NTRK like family member 5)
- PLEKHA3 (pleckstrin homology domain containing A3)
- RC3H1 (ring finger and CCCH-type domains 1)
- ZNF566 (zinc finger protein 566)
- OCLM
- RGPD5 (RANBP2 like and GRIP domain containing 5)
- ZNF708 (zinc finger protein 708)
- GAB1 (GRB2 associated binding protein 1)
- FSIP2 (fibrous sheath interacting protein 2)
- SLC26A8 (solute carrier family 26 member 8)
- ZNF429 (zinc finger protein 429)
- ZDBF2 (zinc finger DBF-type containing 2)
- MBD5 (methyl-CpG binding domain protein 5)
- ZNF292 (zinc finger protein 292)
- GCNT7 (glucosaminyl (N-acetyl) transferase family member 7)
- LRCH2 (leucine rich repeats and calponin homology domain containing 2)
- IMPG1 (interphotoreceptor matrix proteoglycan 1)
- TAS2R50 (taste 2 receptor member 50)
- SLC60A2 (solute carrier family 60 member 2)
- INO80D (INO80 complex subunit D)
- ARHGAP29 (Rho GTPase activating protein 29)
- ZSCAN23 (zinc finger and SCAN domain containing 23)
- DNAH7 (dynein axonemal heavy chain 7)
- ZNF782 (zinc finger protein 782)
- ANKRD18B (ankyrin repeat domain 18B)
- C6orf163 (chromosome 6 open reading frame 163)
- SPDYE1 (speedy/RINGO cell cycle regulator family member E1)
- DOCK1 (dedicator of cytokinesis 1)
- ICA1L (islet cell autoantigen 1 like)
- NF1 (neurofibromin 1)
- ZNF460 (zinc finger protein 460)
- ZNF433 (zinc finger protein 433)
- BTBD18 (BTB domain containing 18)
- PCDH9 (protocadherin 9)
- VPS13B (vacuolar protein sorting 13 homolog B)
- WDPCP (WD repeat containing planar cell polarity effector)
- WDR74 (WD repeat domain 74)
- ZNF154 (zinc finger protein 154)
- ZNF814 (zinc finger protein 814)
- ZNF439 (zinc finger protein 439)
- SYNE1 (spectrin repeat containing nuclear envelope protein 1)
- HMBOX1 (homeobox containing 1)
- DNM3 (dynamin 3)
- ZDHHC21 (zDHHC palmitoyltransferase 21)
- PRSS37 (serine protease 37)
- TET2 (tet methylcytosine dioxygenase 2)
- DPY19L3 (dpy-19 like C-mannosyltransferase 3)
- POU5F2 (POU domain class 5, transcription factor 2)
- ATXN3 (ataxin 3)
- TAS2R13 (taste 2 receptor member 13)
- KMT2C (lysine methyltransferase 2C)
- ANKRD36B (ankyrin repeat domain 36B)
- VN1R1 (vomeronasal 1 receptor 1)
- AGO3 (argonaute RISC catalytic component 3)
- CACNB4 (calcium voltage-gated channel auxiliary subunit beta 4)
- SPDYE5 (speedy/RINGO cell cycle regulator family member E5)
- ARRDC5 (arrestin domain containing 5)
- RGPD6 (RANBP2 like and GRIP domain containing 6)
- LRRTM2 (leucine rich repeat transmembrane neuronal 2)
- LDHAL6B (lactate dehydrogenase A like 6B)
- ZNF660 (zinc finger protein 660)
- ZNF529 (zinc finger protein 529)
- SUMO4 (small ubiquitin like modifier 4)
- SHPRH (SNF2 histone linker PHD RING helicase)
- BIRC6 (baculoviral IAP repeat containing 6)
- BAZ2B (bromodomain adjacent to zinc finger domain 2B)
- TAS2R31 (taste 2 receptor member 31)
- REV3L (REV3 like, DNA directed polymerase zeta catalytic subunit)
- ZNF780B (zinc finger protein 780B)
- TAS2R3 (taste 2 receptor member 3)
- RGPD8 (RANBP2 like and GRIP domain containing 8)
